GO term: apoptotic mitochondrial changes
Species: Sus scrofa
Database: Gene Ontology annotations
Description: The morphological and physiological alterations undergone by mitochondria during apoptosis.
Identifier: GO:0008637
Parent terms: is a mitochondrion organization; part of apoptotic process
Child terms with annotated genes: release of cytochrome c from mitochondria (11); release of matrix enzymes from mitochondria (1); mitochondrial fragmentation involved in apoptotic process (10); regulation of mitochondrial membrane permeability involved in apoptotic process (6)
Aspect: biological process
Evidence codes: IBA biological aspect of ancestor; IEA electronic annotation

Genes annotated directly (4):
- AIFM2 (AIF family member 2): involved in, IBA
- HSPD1 (heat shock protein family D (Hsp60) member 1): involved in, IBA
- BAX (BCL2 associated X, apoptosis regulator): involved in, IEA
- BID (BH3 interacting domain death agonist): involved in, IBA

Further genes annotated to more specific terms (23):
- A0A5G2QRP7
- ATF2 (activating transcription factor 2)
- ATG3 (autophagy related 3)
- BAK1 (BCL2 antagonist/killer 1)
- BBC3 (BCL2 binding component 3)
- BCL2L1 (BCL2 like 1)
- BCL2L10 (BCL2 like 10)
- BCL2L2 (BCL2 like 2)
- BLOC1S2 (biogenesis of lysosomal organelles complex 1 subunit 2)
- BNIP3 (BCL2 interacting protein 3)
- BNIP3L (BCL2 interacting protein 3 like)
- BOK (BCL2 family apoptosis regulator BOK)
- CCAR2 (cell cycle and apoptosis regulator 2)
- ERBB4 (erb-b2 receptor tyrosine kinase 4)
- FGD4 (FYVE, RhoGEF and PH domain containing 4)
- KDSR (3-ketodihydrosphingosine reductase)
- PMAIP1 (phorbol-12-myristate-13-acetate-induced protein 1)
- PTPMT1 (protein tyrosine phosphatase mitochondrial 1)
- RHOT2 (ras homolog family member T2)
- STPG1 (sperm tail PG-rich repeat containing 1)
- VDAC2 (voltage dependent anion channel 2)
- VPS35 (VPS35 retromer complex component)
- ZDHHC18 (zinc finger DHHC-type palmitoyltransferase 18)
